Gene set: TG(18:1(11Z)/16:0/20:4(5Z,8Z,11Z,14Z))[iso6]
Species: Homo sapiens
Database: Harmonizome dataset HMDB Metabolites of Enzymes
Link: http://www.hmdb.ca/metabolites/HMDB10441
Set type: metabolite
Association: protein-metabolite associations by manual literature curation
Measurement: association by literature curation

Genes (26):
APOC2 CEL CES1 DGAT1 DGAT2 GPAT3 LIPC LIPE LIPF LIPG LPL MGLL MOGAT1 MOGAT2 MOGAT3 MTTP P4HB PLB1 PLIN4 PNLIP PNLIPRP1 PNLIPRP2 PNLIPRP3 PNPLA2 PNPLA3
PNPLA4
